GO term: deoxyribonucleoside triphosphate catabolic process
Species: Schizosaccharomyces pombe
Database: Gene Ontology annotations
Description: The chemical reactions and pathways resulting in the breakdown of a deoxyribonucleoside triphosphate, a compound consisting of a nucleobase linked to a deoxyribose sugar esterified with triphosphate on the sugar.
Identifier: GO:0009204
Synonyms: deoxyribonucleoside triphosphate breakdown; deoxyribonucleoside triphosphate catabolism; deoxyribonucleoside triphosphate degradation
Parent terms: is a nucleotide catabolic process; is a deoxyribonucleoside triphosphate metabolic process; is a deoxyribose phosphate catabolic process
Child terms with annotated genes: dITP catabolic process (1); dUTP catabolic process (1)
Aspect: biological process
Evidence codes: IEA electronic annotation

Genes annotated directly (1):
- ham1 (nucleoside triphosphatase Ham1): involved in, IEA

Further genes annotated to more specific terms (1):
- dut1 (deoxyuridine 5'-triphosphate nucleotidohydrolase)
